microRNA set: decanoate-CoA ligase activity (GO:0102391)
Species: Homo sapiens
Database: miEAA, GO Annotations indirect mature

microRNAs (1):
- hsa-miR-335-5p
